Phenotype: abnormal stapes footplate morphology
Species: Mus musculus
Database: Mouse Genome Informatics, Mammalian Phenotype annotations of single-gene genotypes
Description: any structural anomaly in the flat portion of the stapes that fits in the oval window
Identifier: MP:0004290
Synonyms: abnormal base of stapes morphology; abnormal basis stapedis morphology
Parent terms: is a abnormal stapes morphology

Genes whose perturbation gives this phenotype (3):
- Tnfrsf11b (tumor necrosis factor receptor superfamily, member 11b (osteoprotegerin)): Tnfrsf11b<tm1Khs>/Tnfrsf11b<tm1Khs> PMID:16564235; Tnfrsf11b<tm1Khs>/Tnfrsf11b<tm1Khs> PMID:16467704
- Chd7 (chromodomain helicase DNA binding protein 7): Chd7<Flo>/Chd7<+> PMID:15353999; Chd7<Ome>/Chd7<+> PMID:22539951; Chd7<Looper>/Chd7<+> PMID:24840056; 2 more
- Pou3f4 (POU domain, class 3, transcription factor 4): Pou3f4<tm1Cren>/Y PMID:10407036
